Organism: Homo sapiens
Source: miEAA, miRTarBase mature

microRNAs (27):
- hsa-miR-125b-2-3p
- hsa-miR-128-3p
- hsa-miR-134-5p
- hsa-miR-145-5p
- hsa-miR-150-5p
- hsa-miR-181a-3p
- hsa-miR-221-5p
- hsa-miR-302a-3p
- hsa-miR-320a-3p
- hsa-miR-335-5p
- hsa-miR-34a-5p
- hsa-miR-34b-3p
- hsa-miR-34c-5p
- hsa-miR-3974
- hsa-miR-4433a-3p
- hsa-miR-4457
- hsa-miR-4683
- hsa-miR-4768-3p
- hsa-miR-4786-5p
- hsa-miR-4793-5p
- hsa-miR-4794
- hsa-miR-513b-5p
- hsa-miR-624-3p
- hsa-miR-6502-3p
- hsa-miR-664a-5p
- hsa-miR-6888-5p
- hsa-miR-8073

microRNA set: NANOG
